Set: MP:0010377 abnormal gut flora balance
Species: Mus musculus
Database: Enrichr library MGI Mammalian Phenotype 2017
Set type: genes associated with a phenotype

Genes (11):
Aicda, Ikzf1, Il18, Myd88, Nlrp6, Olfm4, Pglyrp1, Pglyrp2, Pglyrp3, Pycard, Reg3g
